# calcium channel complex

Organism: Mus musculus
Source: Gene Ontology annotations
Aspect: cellular component
Evidence codes: IBA biological aspect of ancestor; IDA direct assay; IEA electronic annotation; IMP mutant phenotype; ISO sequence orthology; ISS sequence or structural similarity

An ion channel complex through which calcium ions pass.

Genes annotated directly (15):
- Pde4d (phosphodiesterase 4D, cAMP specific): part of, IDA (part of heart) PMID:16213210; ISO
- Trpv6 (transient receptor potential cation channel, subfamily V, member 6): part of, IDA PMID:12574114
- Trdn (triadin): part of, ISO
- Ryr1 (ryanodine receptor 1, skeletal muscle): part of, IBA
- Mcub (mitochondrial calcium uniporter dominant negative beta subunit): part of, IDA PMID:23900286
- Ryr2 (ryanodine receptor 2, cardiac): part of, IDA (part of heart) PMID:16213210; IBA; IEA; ISO
- Ryr3 (ryanodine receptor 3): part of, IBA
- Pkd1l1 (polycystic kidney disease 1 like 1): part of, ISS; ISO
- Fkbp1b (FK506 binding protein 1b): part of, IDA (part of heart) PMID:16213210; IEA; ISO
- Sestd1 (SEC14 and spectrin domains 1): colocalizes with, IEA; ISO
- Trpv5 (transient receptor potential cation channel, subfamily V, member 5): part of, IDA PMID:12574114
- Mcu (mitochondrial calcium uniporter): part of, IDA PMID:23409044; IEA; ISO
- Micu1 (mitochondrial calcium uptake 1): part of, IDA PMID:23409044; IEA
- Pkd2l1 (polycystic kidney disease 2-like 1): part of, IMP PMID:24336288; IDA PMID:29567962; IEA; ISO
- Micu2 (mitochondrial calcium uptake 2): part of, IDA PMID:23409044; IEA

Genes annotated directly: part of, IEA; ISO (8):
Akap6, Calm1, Calm2, Calm3, Pkd1, Ptpa, Trpc4, Trpc5

Further genes annotated to more specific terms (47):
Stac3, Cacna1s, Catsper4, Cacna2d3, Cacna1d, Cacna2d2, Cacng8, Catsper2, Capstert, Cacna1g, Cacnb1, Cacng6, Cacna1h, Cacng2, Cacnb4, Catsper1, Slco6c1, Catsperb, Cacna2d4, Cacna1c, Fkbp1a, Cacnb2, Catspere1, Cachd1, Cacnb3,
Cacng1, Catsperh, Catsperd, Smdt1, Catsperq, Catsperg2, Catsperz, Catspere2, Cacna1f, Cacna1i, Efcab9, Cacna2d1, Catsperg1, Cacna1e, Catsper3, Cacng4, Micu3, Cacna1b, Cacng7, Cacna1a, Pde4b, Hspa2

Identifier: GO:0034704
Parent terms: is a cation channel complex
Child terms with annotated genes: voltage-gated calcium channel complex (48); uniplex complex (6)
